# Neural tube cells, Kidney

Organism: Homo sapiens
Source: singleCellBase
Tissue: Kidney

Markers, PMID 32946775 (2):
HES5 SOX2

Papers: Single-Cell Characterization of Malignant Phenotypes and Developmental Trajectories of Adrenal Neuroblastoma
